GO term: nucleoside triphosphate diphosphatase activity
Species: Danio rerio
Database: Gene Ontology annotations
Description: Catalysis of the reaction: a nucleoside triphosphate + H2O = a nucleotide + H+ + diphosphate.
Identifier: GO:0047429
Synonyms: nucleoside-triphosphate diphosphatase activity; nucleoside-triphosphate diphosphohydrolase activity; nucleoside-triphosphate pyrophosphatase activity
Parent terms: is a pyrophosphatase activity
Child terms with annotated genes: 8-oxo-7,8-dihydroguanosine triphosphate pyrophosphatase activity (2); dATP diphosphatase activity (1); 8-oxo-7,8-dihydrodeoxyguanosine triphosphate pyrophosphatase activity (2); dITP diphosphatase activity (1); ITP diphosphatase activity (1); XTP diphosphatase activity (1); 2-hydroxy-ATP hydrolase activity (1); 2-hydroxy-dATP hydrolase activity (1)
Aspect: molecular function
Evidence codes: IDA direct assay; IEA electronic annotation; IMP mutant phenotype

Genes annotated directly (4):
- asmtl (acetylserotonin O-methyltransferase like): enables, IEA
- itpa (inosine triphosphatase (nucleoside triphosphate pyrophosphatase)): enables, IEA
- nudt1 (nudix (nucleoside diphosphate linked moiety X)-type motif 1): enables, IDA (has input CHEBI:172872) PMID:32144205; IMP (has input CHEBI:172872) PMID:32144205
- nudt15 (nudix (nucleoside diphosphate linked moiety X)-type motif 15): enables, IEA
